EVX1 (even-skipped homeobox 1)
Homo sapiens, ChEA3 tissue library, lymphatic

Content: genes co-expressed with the factor in samples of this tissue

Co-expressed genes (300):
POLR1E, EOLA1, RP11-392E22.9, RP11-104C4.2, RP11-763B22.7, FAM90A2P, AGAP7P, GOLGA7B, IQCF4P, EOLA2, CLEC19A, USP17L9P, TRPM5, ADAM6, KRT126P, OR2A4, RP11-301M17.1, RP11-157L3.6, ENPP7P3, C1QTNF3-AMACR, RP13-726E6.2, CYP4F35P, RP11-986G18.3, RP11-193F5.4, UBE2Q2P11,
ACSM5P1, RP11-69A21.2, AC243587.1, HMGN2P5, RP11-192I24.1, TP53TG3C, ZCCHC12, BLID, GUSBP8, KIZ, MED28P7, MUC22, IGHVII-44-2, RP11-100G15.10, C20orf204, C1QTNF9, MS4A15, NKX2-1, ANXA8L1, RP5-1065J22.4, RP11-508N22.9, RP11-794P6.2, RP11-402P6.13, SPDYE15, SERPINA15P,
AC007389.1, ZNF337, RP11-551L14.8, SFTA3, ZNF512, WEE2, RP11-294C11.3, RP3-370M22.8, CYP4F23P, CTC-457E21.10, RP11-643G16.4, AC003958.1, KRT41P, AC090958.5, PGAM2, AL450992.6, OR1R1, LIAT1, CTD-2104P17.1, RASA4DP, DEFB131A, RPL13AP7, ANTXRL, RP11-645C24.4, RP11-96L14.8,
HMGN2P36, AC131097.4, RP11-206L10.8, TG, LMO7, OR5E1P, AC005042.3, SPDYE18, ANKFN1, ANTXRLP1, PVALEF, RP4-533D7.3, CCDC179, AC007228.8, LAT, ANKRD62P1, RP11-815J4.6, DUX4L33, AP003419.11, MCRIP2P1, LRRC77P, ERVK3-1, CALML3, CCL27, CTD-2575K13.6,
PRIM2, PES1P1, GOLGA2P10, MYH7, OVOL1, CCDC33, GS1-124K5.8, HMGB3P20, CDC27P1, ENPP7P1, HMGN2P16, CLCA4, BCORP1, ATP2C2, OR1P1, RP11-204M4.2, FGF10, IDSP1, OR7E126P, ENPP7P14, AC092835.2, FAM238A, AC068279.3, TMEM265, RP11-81A22.5,
PPP2R2D, RP11-248C1.3, ANKRD18A, SUZ12P1, RP11-12A20.11, RP11-274B21.12, OR4N4, RP11-464D20.2, RP1-302G2.5, RP11-451G4.2, SPINK7, CTD-2313N18.7, TRDJ2, ZNF839, TRBV27, CDIPTOSP, TRAV8-3, AGAP13P, TTC36, TRBV11-1, CFAP99, RP11-403F21.4, CHFR, FIGNL2, KLF17P2,
ANOS2P, GS1-600G8.4, SSUH2, PLGLB1, RP11-475I24.9, CXorf49, CXorf49B, BMS1P2, OR7E106P, DEFB109B, RP11-1396O13.1, AKTIP, TRAJ53, CHMP4A, RP11-402P6.9, KIF28P, PCBP2P1, GAS2L1P2, CT62, CTC-281F24.5, CT476828.20, FAM238B, CEP164P1, TRBV11-3, OFD1P6Y,
OR10R2, RP11-513O17.1, RP11-613H2.1, RP11-466F5.6, KRTAP5-11, RP11-89K11.1, CTD-2547E10.6, LGALS17A, RIOX1, SMIM2, CASP1P2, BBOF1, FGF11, TRAJ54, FAM86FP, RP11-392E22.5, RP11-128B16.5, BMP8A, TEX21P, SPATA31E2P, AP002884.2, FAM86HP, RPL13, RP11-106M3.2, TDH,
FAM25A, RP11-15B24.3, HMGB1P35, NR2E3, PGBD4P3, ATG101, TRIM26BP, PADI6, RP11-885B4.2, PRSS3P3, PRM1, RNASE11, GOLGA6L2, AC007875.2, RNASE7, PAGE2, AC018804.6, ALG1L2, TSSK1B, TSGA10IP, ENPP7P4, IL36RN, MIPEPP3, HAUS5, RP11-157F24.1,
RP3-511B24.5, SPTLC1P1, RP11-141C7.5, MC1R, C14orf93, TMEM139, SAPCD1, NEURL4, RP11-303G3.6, STPG4, FAM47DP, TRPC5OS, H1-12P, ZNF705EP, TRAV28, RP11-402G3.5, ASCL5, MDP1, PRPF18, WBP1LP6, MRPS31P5, BMS1P7, RP3-465N24.5, RP11-79C6.1, AC005779.2,
TNP1, WASHC2FP, BMS1P3, NBPF1, RPL29P23, ACOT6, RP11-123K3.4, RP5-875O13.6, ESRRAP2, SVIL2P, PPP1R2, NFATC3, CSPG4P10, OR10R3P, PLGLB2, RP11-141C7.2, GJB4, MYOM3, OR10G2, HMGN2P28, RP11-111F5.5, TZMP1, AC092573.2, POM121L9P, CTD-2008P7.6,
PARGP1, FKBP4, RPSAP41, MAZ, CT476828.21, CT476828.5, ZNF596, NOL12, RP11-360D2.1, CYP4F32P, ARMH4, SLC71A3P, TRAV8-5, RP11-1023L17.1, ZNF518A, RP1-172N19.1, GCSHP5, CASP8AP2, LDC1P, RP6-24A23.6, CTB-161M19.2, AGAP10P, MKRN3, TMEM191A, RP11-15H20.8
